Leucovorin
Homo sapiens, Harmonizome dataset CTD Gene-Chemical Interactions

Link: http://ctdbase.org/detail.go?type=chem&acc=D002955
Set type: chemical
Association: gene-chemical associations by manual literature curation
Measurement: association by literature curation

Genes (23):
- ABCC2 (ATP binding cassette subfamily C member 2)
- ALB (albumin)
- ARL6IP5 (ARF like GTPase 6 interacting protein 5)
- CASP3 (caspase 3)
- CYP11A1 (cytochrome P450 family 11 subfamily A member 1)
- DHFR (dihydrofolate reductase)
- DPYD (dihydropyrimidine dehydrogenase)
- EDN1 (endothelin 1)
- ERCC1 (ERCC excision repair 1, endonuclease non-catalytic subunit)
- ERCC2 (ERCC excision repair 2, TFIIH core complex helicase subunit)
- FSHB (follicle stimulating hormone subunit beta)
- G6PD (glucose-6-phosphate dehydrogenase)
- HAND2 (heart and neural crest derivatives expressed 2)
- HSPB1 (heat shock protein family B (small) member 1)
- LHB (luteinizing hormone subunit beta)
- MTHFR (methylenetetrahydrofolate reductase)
- SLC19A1 (solute carrier family 19 member 1)
- SLC22A6 (solute carrier family 22 member 6)
- SLC22A8 (solute carrier family 22 member 8)
- SLC46A1 (solute carrier family 46 member 1)
- STAR (steroidogenic acute regulatory protein)
- TYMS (thymidylate synthetase)
- XRCC1 (X-ray repair cross complementing 1)
